Organism: Mus musculus
Source: MSigDB 2026.2.Mm, GO molecular function

Members (89):
- Ano1 (anoctamin 1, calcium activated chloride channel)
- Ano10 (anoctamin 10)
- Ano2 (anoctamin 2)
- Ano4 (anoctamin 4)
- Ano5 (anoctamin 5)
- Ano6 (anoctamin 6)
- Ano7 (anoctamin 7)
- Ano8 (anoctamin 8)
- Ano9 (anoctamin 9)
- Apol10a (apolipoprotein L 10A)
- Apol10b (apolipoprotein L 10B)
- Apol11a (apolipoprotein L 11a)
- Apol11b (apolipoprotein L 11b)
- Apol7a (apolipoprotein L 7a)
- Apol7b (apolipoprotein L 7b)
- Apol7c (apolipoprotein L 7c)
- Apol7e (apolipoprotein L 7e)
- Apol8 (apolipoprotein L 8)
- Apol9a (apolipoprotein L 9a)
- Apol9b (apolipoprotein L 9b)
- Aqp6 (aquaporin 6)
- Best1 (bestrophin 1)
- Best2 (bestrophin 2)
- Best3 (bestrophin 3)
- Bsnd (barttin CLCNK type accessory beta subunit)
- Cftr (CF transmembrane conductance regulator)
- Chgb (chromogranin B)
- Chrm5 (cholinergic receptor, muscarinic 5)
- Clca1 (chloride channel accessory 1)
- Clca2 (chloride channel accessory 2)
- Clca3a1 (chloride channel accessory 3A1)
- Clca3a2 (chloride channel accessory 3A2)
- Clca3b (chloride channel accessory 3B)
- Clca4a (chloride channel accessory 4A)
- Clca4b (chloride channel accessory 4B)
- Clcc1 (chloride channel CLIC-like 1)
- Clcn1 (chloride channel, voltage-sensitive 1)
- Clcn2 (chloride channel, voltage-sensitive 2)
- Clcn3 (chloride channel, voltage-sensitive 3)
- Clcn4 (chloride channel, voltage-sensitive 4)
- Clcn5 (chloride channel, voltage-sensitive 5)
- Clcn6 (chloride channel, voltage-sensitive 6)
- Clcn7 (chloride channel, voltage-sensitive 7)
- Clcnka (chloride channel, voltage-sensitive Ka)
- Clcnkb (chloride channel, voltage-sensitive Kb)
- Clic1 (chloride intracellular channel 1)
- Clic3 (chloride intracellular channel 3)
- Clic4 (chloride intracellular channel 4)
- Clic5 (chloride intracellular channel 5)
- Clic6 (chloride intracellular channel 6)
- Gabra1 (gamma-aminobutyric acid type A receptor subunit alpha 1)
- Gabra2 (gamma-aminobutyric acid type A receptor subunit alpha 2)
- Gabra3 (gamma-aminobutyric acid type A receptor subunit alpha 3)
- Gabra5 (gamma-aminobutyric acid type A receptor subunit alpha 5)
- Gabra6 (gamma-aminobutyric acid type A receptor subunit alpha 6)
- Gabrb1 (gamma-aminobutyric acid type A receptor subunit beta 1)
- Gabrb2 (gamma-aminobutyric acid type A receptor subunit beta 2)
- Gabrb3 (GABRB3, gamma-aminobutyric acid type A receptor subunit beta 3)
- Gabrd (gamma-aminobutyric acid (GABA) A receptor, subunit delta)
- Gabre (gamma-aminobutyric acid (GABA) A receptor, subunit epsilon)
- Gabrg2 (gamma-aminobutyric acid type A receptor, subunit gamma 2)
- Gabrg3 (gamma-aminobutyric acid type A receptor, subunit gamma 3)
- Gabrp (gamma-aminobutyric acid type A receptor subunit pi)
- Gabrq (gamma-aminobutyric acid type A receptor subunit theta)
- Gabrr1 (gamma-aminobutyric acid type A receptor subunit rho 1)
- Gabrr2 (gamma-aminobutyric acid type A receptor subunit rho 2)
- Gabrr3 (gamma-aminobutyric acid type A receptor subunit rho 3)
- Glra1 (glycine receptor, alpha 1 subunit)
- Glra2 (glycine receptor, alpha 2 subunit)
- Glra3 (glycine receptor, alpha 3 subunit)
- Glra4 (glycine receptor, alpha 4 subunit)
- Glrb (glycine receptor, beta subunit)
- Mfsd8 (major facilitator superfamily domain containing 8)
- Nmur2 (neuromedin U receptor 2)
- Oca2 (oculocutaneous albinism II)
- Pacc1 (proton activated chloride channel 1)
- Slc17a6 (solute carrier family 17 (sodium-dependent inorganic phosphate cotransporter), member 6)
- Slc17a7 (solute carrier family 17 (sodium-dependent inorganic phosphate cotransporter), member 7)
- Slc17a8 (solute carrier family 17 (sodium-dependent inorganic phosphate cotransporter), member 8)
- Slc1a4 (solute carrier family 1 (glutamate/neutral amino acid transporter), member 4)
- Slc1a7 (solute carrier family 1 (glutamate transporter), member 7)
- Slc26a11 (solute carrier family 26, member 11)
- Slc26a7 (solute carrier family 26, member 7)
- Slc26a8 (solute carrier family 26, member 8)
- Slc26a9 (solute carrier family 26, member 9)
- Tmc4 (transmembrane channel-like gene family 4)
- Ttyh1 (tweety family member 1)
- Ttyh2 (tweety family member 2)
- Ttyh3 (tweety family member 3)

Gene list: GOMF_CHLORIDE_CHANNEL_ACTIVITY
chloride channel activity
Exact source: GO:0005254
